# L-ascorbic acid binding

Organism: Macaca mulatta
Source: Gene Ontology annotations
Aspect: molecular function
Evidence codes: IEA electronic annotation

Binding to L-ascorbic acid, (2R)-2-[(1S)-1,2-dihydroxyethyl]-4-hydroxy-5-oxo-2,5-dihydrofuran-3-olate; L-ascorbic acid is vitamin C and has co-factor and anti-oxidant activities in many species.

Genes annotated directly: enables, IEA (17):
EGLN1 EGLN2 EGLN3 OGFOD1 OGFOD2 OGFOD3 P3H1 P3H2 P3H3 P4HA1 P4HA2 P4HA3 P4HTM PHYH PLOD1 PLOD2 PLOD3

Identifier: GO:0031418
Synonyms: L-ascorbate binding; vitamin C binding
Parent terms: is a vitamin binding; is a carboxylic acid binding; is a monosaccharide binding; is a heterocyclic compound binding
